Organism: Homo sapiens
Source: miEAA, miRBase Seed family mature

microRNAs (1):
- hsa-miR-143-5p

microRNA set: GUGCAGU
